# StemCell_Langer08_29genes

Organism: Homo sapiens
Source: GeneSigDB
Tissue: Stem Cell
Study organism: Human
Platform: affy_U133Plus2
Source paper: PMID 18378853, Table3a1

Table 3a. Genes (including hypothetical genes/proteins and open reading frames) differentially expressed 2-fold or greater among the identified BAALC-associated gene-expression signature (Genes overexpressed in the high BAALC group)  *The gene was represented by multiple probe sets in the identified signature. The displayed fold change is the geometric mean of all the probe sets in the signature representing the gene. ?Affymetrix probe sets 235700_at and 1567912_s_at recognize 6 nearly identical copies of the CT45 gene  CT45-1 through CT45-6.50 The probe sets do not discriminate among these 6 genes. ?Affymetrix probe set 214455_at recognizes HIST1H2BG and also recognizes HIST1H2BC. The probe set does not discriminate between HIST1H2BG and HIST1H2BC. ?Affymetrix probe set 218280_x_at recognizes HIST2H2AA3 and also recognizes HIST2H2AA4. The probe set does not discriminate between HIST2H2AA3 and HIST2H2AA4.

Genes (23):
- ABCB1 (ATP binding cassette subfamily B member 1)
- B4GALT6 (beta-1,4-galactosyltransferase 6)
- BAALC (BAALC binder of MAP3K1 and KLF4)
- C1QTNF4 (C1q and TNF related 4)
- CD200 (CD200 molecule)
- CD34 (CD34 molecule)
- CRYGD (crystallin gamma D)
- FZD6 (frizzled class receptor 6)
- GPR174 (G protein-coupled receptor 174)
- HGF (hepatocyte growth factor)
- ITM2A (integral membrane protein 2A)
- ITM2C (integral membrane protein 2C)
- JUP (junction plakoglobin)
- KIT (KIT proto-oncogene, receptor tyrosine kinase)
- MN1 (MN1 proto-oncogene, transcriptional regulator)
- NPR3 (natriuretic peptide receptor 3)
- PLAGL1 (PLAG1 like zinc finger 1)
- PROM1 (prominin 1)
- S100Z (S100 calcium binding protein Z)
- SORL1 (sortilin related receptor 1)
- TRAF5 (TNF receptor associated factor 5)
- TSPAN13 (tetraspanin 13)
- UMODL1 (uromodulin like 1)
